MAFA (MAF bZIP transcription factor A)
Homo sapiens, ChEA3 tissue library, colon

Content: genes co-expressed with the factor in samples of this tissue

Co-expressed genes (300):
RGS9BP, SOX8, ELOVL3, CAMSAP1, CGB8, BAIAP2, CD164L2, KLHL21, HOMER1, LHB, ANXA1, SUN1, CAMK2N2, RNF224, H1-6, TYW1B, MEX3D, CYSRT1, FAM220A, HABP4, ARID3C, WIPI2, ZKSCAN5, CBX8, SIRT1,
C19orf81, SRXN1, PRDX1, CGB5, CASTOR2, CBARP, ACTG1, MATCAP2, CCNB3, ULBP3, EEF2, ZNF165, PITHD1, GATAD2A, POR, LRWD1, EPOP, SLBP, TNFSF9, RABEP1, GPRIN1, RMC1, ALKBH5, UNC5A, RTN4R,
CCDC87, PTK7, UBE3C, ARC, GCLC, SAR1A, IER3, LYPD3, POLR2B, NKX2-5, BRF1, VGF, PACC1, SMARCD3, IMPDH2, CTSV, EIF4A3, PRPF4, LRRC8E, TUBB3, SOCS7, CDC14B, PORCN, AGTPBP1, JAG2,
LRRC20, PTPRU, AREG, AD000091.3, ODC1, MAD2L2, LSG1, SBSN, OSGIN2, MICU1, ULBP1, DNAJC6, PPM1J, RRP1B, EIF2S1, ZNF286A, GGTA2P, HESX1, RRN3, CDCA4, TUBB2A, FAM222A, ZNF878, SPAG9, RPL38P4,
MEMO1P1, VPS37D, TMIE, RFC1, CGB3, DDX21, CEP85, TIGD3, GJA3, DDX50, ZNF184, ZNF204P, SBNO1, KLC3, RCOR1, WDHD1, OSBPL8, RPL32P29, ZNF77, USP17L1, TMEM270, WDCP, RP11-496I2.5, MAP6D1, PALS2,
LMNA, CLBA1, DUSP9, NUP133, ZNF473, SRP54, H2AZ2, SLC39A6, AIF1L, RARS1, C1QL1, LMBR1, TRIM37, AC000095.9, S100A5, USP17L4, CPOX, KCNJ11, RPL36AP15, USH1G, PIGH, LAMC2, UNC45A, KLHL40, MSX2,
SAPCD2, CTB-60B18.6, SAMD15, MFSD12, FAM241B, RAET1L, SMKR1, CGB7, CCT6A, ELP1, GTF2IP5, SNRNP48, VARS2, HEXIM2, SFR1, BAMBI, ARL13B, GAST, FBXO33, SMU1, RP11-723O4.6, CDCA2, SGPP1, NAB2, CBX2,
RNF40, PFKM, FANCM, RP11-155G14.5, SLC5A3, STOX1, OXR1, NUP98, TNFRSF10B, NOC3L, FOXK2, ADNP2, UBR7, ATP5MF-PTCD1, CTB-60B18.10, RPS18, CDK5, DUSP4, FOXD4, ABCF2, CATSPERQ, CCDC187, NPM3, MOAP1, ZSCAN21,
GXYLT1P3, CDK7, NCAPG2, AK3P3, PWP2, WDR45BP1, MSH2, GRHL3, DISP3, RIOK1, CCDC126, DHX40, IFNA1, CTR9, ZNRF3, LGALS7B, SPEF1, INTS2, ZBTB46, FAM53A, KCNB2, PPA1, SUPV3L1, KIF3A, RP11-667F9.1,
H2BC27P, TMPRSS9, NF2, NCAPD3, APMAP, RPS5, GCK, AHSA1, WDR47, LAMA3, MARK3, RP11-1195F20.7, TNPO3, ZNF815P, PPL, WNT9A, PLEKHA8, ATP5MC1P1, S100A2, CR392000.1, RP11-863K10.4, PHF13, CYTH3, GEMIN5, IL17C,
FOXD4L1, RFC2, TRIM35, FGFRL1, RDH8, RPL22L1, PLK2, GPR15, DNA2, STIP1, NOC2L, GNAZ, FGF22, TCEA1P1, CCNF, TFAM, TAFA3, SRRM3, DMKN, PAK6, SNIP1, CFAP96, H2AC25, KLK7, LRP8,
POLR3H, ELAC2, PSMC1, PRDM12, UBE2SP2, PDIA4, EML5, RUVBL2, EZR, MBOAT2, FOXK1, RCBTB1, UHRF1, RP11-424C20.2, CKAP5, TRIM23, RIMBP3C, ANLN, SLC39A9, DHX37, SUPT16H, MINDY2, RNF187, TAF4B, ZNF670
